Organism: Rattus norvegicus
Source: miEAA, GO Annotations indirect mature

microRNAs (1):
rno-miR-23b-3p

microRNA set: oxidative demethylation (GO:0070989)
